Organism: Homo sapiens
Source: miEAA, NPInter mature

microRNAs (22):
hsa-miR-372-3p, hsa-miR-615-3p, hsa-miR-520b-3p, hsa-miR-520d-5p, hsa-miR-302d-3p, hsa-miR-20b-3p, hsa-miR-520e-3p, hsa-miR-370-3p, hsa-miR-520a-5p, hsa-miR-373-3p, hsa-miR-155-3p, hsa-miR-329-3p, hsa-miR-6893-3p, hsa-miR-302e, hsa-miR-526b-3p, hsa-miR-519d-3p, hsa-miR-93-3p, hsa-miR-106b-3p, hsa-miR-520c-3p, hsa-miR-302a-3p, hsa-miR-302b-3p, hsa-miR-106a-3p

microRNA set: LDLRAP1
